microRNA set: ATF4
Species: Homo sapiens
Database: miEAA, miRTarBase mature

microRNAs (4):
- hsa-miR-1283
- hsa-miR-196b-5p
- hsa-miR-214-3p
- hsa-miR-342-3p
